Disease: vitelliform macular dystrophy
Species: Mus musculus
Database: Rat Genome Database disease ontology annotations
Description: A macular degeneration that it is characterized by the disruption of cells in a small area near the center of the retina, the macula and may cause progressive vision loss.
Identifier: DOID:0050661
Synonyms: juvenile-onset vitelliform macular dystrophy; vitelliform dystrophy; vitelliform macular dystrophies
Parent terms: is a macular degeneration; is a Hereditary Eye Diseases
Child terms with annotated genes: Vitelliform Macular Dystrophy 1 (1); Vitelliform Macular Dystrophy 2 (4); Vitelliform Macular Dystrophy 5 (2); Vitelliform Macular Dystrophy 3 (2); Vitelliform Macular Dystrophy 4 (1)
Evidence codes: IAGP association of genotype and phenotype; ISO sequence orthology

Genes annotated directly (5):
- Impg1 (interphotoreceptor matrix proteoglycan 1): ISO from CTD
- Impg2 (interphotoreceptor matrix proteoglycan 2): IAGP from MouseDO; ISO from CTD
- Htra1 (HtrA serine peptidase 1): susceptibility, ISO PMID:22893068
- Best1 (bestrophin 1): IAGP from MouseDO; ISO from CTD; ISO from ClinVar PMID:10737974
- Prph2 (peripherin 2): ISO from CTD; ISO from ClinVar PMID:11139241; ISO PMID:12566026; 2 more

Further genes annotated to more specific terms (1):
Cdhr1
